Compound: WAY-274010
Species: Homo sapiens
Database: Probes & Drugs

Targets (4):
- TSHR (thyroid stimulating hormone receptor): biochemical pActivity 4.7
- NPSR1 (neuropeptide S receptor 1): biochemical pActivity 5.0
- ALDH1A1 (aldehyde dehydrogenase 1 family member A1): biochemical pActivity 4.45
- HSD17B10 (hydroxysteroid 17-beta dehydrogenase 10): biochemical pActivity 4.5
